Disease: autosomal recessive nonsyndromic deafness 124
Species: Danio rerio
Database: Alliance of Genome Resources disease annotations
Description: An autosomal recessive nonsyndromic deafness characterized by congenital progressive sensorineural hearing loss that has material basis in homozygous or compound heterozygous mutation in the PKHD1L1 gene on chromosome 8q23.
Identifier: DOID:0070676
Synonyms: autosomal recessive deafness 124; AUTOSOMAL RECESSIVE NONSYNDROMIC HEARING LOSS 124; DFNB124; PKHD1L1-RELATED DISORDER
Parent terms: is a autosomal recessive nonsyndromic deafness
Evidence codes: IEA electronic annotation

Associated genes (2):
- pkhd1l1.1 (PKHD1 like 1, tandem duplicate 1): implicated via orthology, IEA based on PKHD1L1 (Hsa)
- pkhd1l1.2 (PKHD1 like 1, tandem duplicate 2): implicated via orthology, IEA based on PKHD1L1 (Hsa)
